# DCUN1D4

Organism: Homo sapiens
Source: miEAA, NPInter precursor

microRNAs (2):
hsa-mir-150, hsa-mir-30c-1
